Organism: Gallus gallus
Source: Gene Ontology annotations
Aspect: biological process
Evidence codes: IEA electronic annotation

Genes annotated directly (1):
- FGFR3: involved in, IEA

GO term: fibroblast growth factor receptor apoptotic signaling pathway
An apoptotic signaling pathway that starts with a ligand binding to, or being withdrawn from, a fibroblast growth factor receptor (FGFR).
Identifier: GO:1902178
Synonyms: FGF receptor signaling pathway involved in apoptotic cell death; FGF receptor signaling pathway involved in apoptotic process; FGF receptor signaling pathway involved in apoptotic programmed cell death; FGF receptor signaling pathway involved in programmed cell death by apoptosis; FGF receptor signalling pathway involved in apoptotic cell death; FGF receptor signalling pathway involved in apoptotic process
Parent terms: is a fibroblast growth factor receptor signaling pathway; is a extrinsic apoptotic signaling pathway
